Organism: Homo sapiens
Source: DISEASES (Jensen lab), knowledge channel; confidence from 1 to 5

Genes annotated directly (1):
- NDP (norrin cystine knot growth factor NDP): confidence 5, MedlinePlus

Term: Norrie disease
A syndrome characterized by degenerative and proliferative changes of the neuroretina resulting in congenital blindness along with progressive mental disorders in about 50% of patients and sensorineural deafness in about 33% of patients, and that has material basis in mutation in the NDP gene on chromosome Xp11.
Identifier: DOID:0060844
Synonyms: Anderson-Warburg syndrome; atrophia bulborum hereditaria; Congenital Progressive Oculo-Acoustico-Cerebral Degeneration; Episkopi blindness; Fetal Iritis Syndrome; ND
Parent terms: is a West syndrome; is a X-linked recessive disease; is a blindness; is a nervous system disease
